ATP13A2 (Homo sapiens): relations recorded in curated interaction databases

ATP13A2 interacts with AAK1 (IntAct/BioGRID) [PMID 22645275]; ACKR3 (IntAct/BioGRID) [PMID 22645275]; ACTB (IntAct) [PMID 22645275]; APEX1 (BioGRID) [PMID 28986522]; ATL3 (IntAct/BioGRID) [PMID 26496610]; ATP5MC2 (IntAct/BioGRID) [PMID 22645275]; BNIP3L (IntAct/BioGRID) [PMID 22645275]; C3orf52 (BioGRID) [PMID 33961781]; CCKBR (IntAct/BioGRID) [PMID 22645275]; CD79B (IntAct/BioGRID) [PMID 28514442, 33961781]; CHRNB4 (BioGRID) [PMID 33961781]; CIB2 (BioGRID) [PMID 33961781]; CMTM6 (IntAct/BioGRID) [PMID 21900206]; COL1A1 (IntAct/BioGRID) [PMID 22645275]; CRELD1 (BioGRID) [PMID 33961781]; CXCR4 (IntAct/BioGRID) [PMID 22645275]; CYGB (IntAct/BioGRID) [PMID 22645275]; DCAF7 (IntAct/BioGRID) [PMID 22645275]; EMC7 (IntAct/BioGRID) [PMID 22645275]; F2R (IntAct/BioGRID) [PMID 22645275]; FAM111B (IntAct/BioGRID) [PMID 22645275]; FAM8A1 (IntAct/BioGRID) [PMID 22645275]; FKBP8 (IntAct/BioGRID) [PMID 22645275]; FUNDC2 (IntAct/BioGRID) [PMID 22645275]; GAK (IntAct/BioGRID) [PMID 22645275].
ATP13A2 interacts with GP9 (BioGRID) [PMID 33961781]; GPR21 (IntAct/BioGRID) [PMID 22645275]; HAVCR2 (IntAct/BioGRID) [PMID 28514442, 33961781]; HDAC6 (IntAct/BioGRID) [PMID 22645275]; HIPK1 (IntAct/BioGRID) [PMID 22645275]; HLA-DPA1 (IntAct/BioGRID) [PMID 26186194, 28514442, 33961781]; HLA-DQA1 (BioGRID) [PMID 33961781]; HLA-DRA (BioGRID) [PMID 33961781]; HSPA8 (IntAct/BioGRID) [PMID 22645275]; ICAM2 (IntAct/BioGRID) [PMID 22645275]; IL22RA1 (BioGRID) [PMID 33961781]; KCNMB3 (BioGRID) [PMID 33961781]; KLRC3 (BioGRID) [PMID 33961781]; LAMP1 (BioGRID) [PMID 22768177]; LAMP2 (BioGRID) [PMID 34079125]; LMAN2 (IntAct/BioGRID) [PMID 22645275]; LRP6 (IntAct/BioGRID) [PMID 22645275]; LRRC55 (BioGRID) [PMID 33961781]; MARCHF4 (BioGRID) [PMID 33961781]; MCOLN3 (IntAct/BioGRID) [PMID 26186194, 28514442, 33961781]; MEX3B (IntAct/BioGRID) [PMID 22645275]; MS4A15 (BioGRID) [PMID 33961781]; MYCBP2 (IntAct/BioGRID) [PMID 22645275]; MYH9 (IntAct/BioGRID) [PMID 26496610]; NKAIN1 (BioGRID) [PMID 33961781].
ATP13A2 interacts with NPY1R (IntAct/BioGRID) [PMID 22645275]; NRXN1 (BioGRID) [PMID 22645275]; OCA2 (IntAct/BioGRID) [PMID 22645275]; OSTC (IntAct/BioGRID) [PMID 22645275]; PBXIP1 (BioGRID) [PMID 33961781]; PCDHA3 (IntAct/BioGRID) [PMID 28514442, 33961781]; PCDHB10 (IntAct/BioGRID) [PMID 22645275]; PCDHB11 (IntAct/BioGRID) [PMID 28514442]; PCDHGB2 (BioGRID) [PMID 33961781]; PCDHGB4 (IntAct/BioGRID) [PMID 28514442, 33961781]; PCDHGC4 (BioGRID) [PMID 33961781]; PCMTD2 (IntAct/BioGRID) [PMID 22645275]; PDIA6 (IntAct/BioGRID) [PMID 22645275]; PEX19 (IntAct/BioGRID) [PMID 26186194, 28514442, 33961781]; PIGH (BioGRID) [PMID 33961781]; POPDC2 (BioGRID) [PMID 26186194]; PSME3IP1 (IntAct/BioGRID) [PMID 22645275]; PTH1R (IntAct/BioGRID) [PMID 26186194, 28514442]; RAB5A (BioGRID) [PMID 22768177]; RAB7A (BioGRID) [PMID 22768177]; RAB9A (BioGRID) [PMID 22768177]; RNF170 (IntAct/BioGRID) [PMID 28514442]; RTEL1 (BioGRID) [PMID 26496610]; RXFP1 (BioGRID) [PMID 33961781]; SCN3B (IntAct/BioGRID) [PMID 28514442, 33961781].
ATP13A2 interacts with SEC61B (IntAct/BioGRID) [PMID 22645275]; SLC17A2 (IntAct/BioGRID) [PMID 28514442]; SLC39A4 (IntAct/BioGRID) [PMID 26186194, 28514442, 33961781]; SLC4A8 (IntAct/BioGRID) [PMID 28514442, 33961781]; SPCS2 (IntAct/BioGRID) [PMID 22645275]; SYT11 (IntAct/BioGRID) [PMID 22645275]; TMCO3 (IntAct/BioGRID) [PMID 28514442, 33961781]; TMED7 (BioGRID) [PMID 33961781]; TMEM130 (BioGRID) [PMID 33961781]; TMEM74 (BioGRID) [PMID 33961781]; TMEM9 (BioGRID) [PMID 33961781]; TOP3B (BioGRID) [PMID 35748872]; TRIM67 (BioGRID) [PMID 36215168]; TSPAN14 (IntAct/BioGRID) [PMID 22645275]; TSPAN15 (BioGRID) [PMID 33961781]; TTYH1 (BioGRID) [PMID 33961781]; UBE2J2 (IntAct/BioGRID) [PMID 22645275]; VAMP2 (IntAct/BioGRID) [PMID 22645275]; WDR5B (IntAct/BioGRID) [PMID 22645275]; WDR83OS (IntAct/BioGRID) [PMID 22645275]; YIF1A (IntAct/BioGRID) [PMID 22645275]; ZDHHC12 (BioGRID) [PMID 33961781]; ZNRF4 (IntAct/BioGRID) [PMID 28514442].